Organism: Danio rerio
Source: FishEnrichr library GO Biological Process 2018
Set type: genes annotated to a Gene Ontology biological process

Genes (21):
- cdx1b (caudal type homeobox 1 b)
- hnf1ba (HNF1 homeobox Ba)
- shha (sonic hedgehog signaling molecule a)
- aldh1a2 (aldehyde dehydrogenase 1 family, member A2)
- gli2a (GLI family zinc finger 2a)
- myo5b (myosin VB)
- tcf21 (transcription factor 21)
- rbm19 (RNA binding motif protein 19)
- dld (deltaD)
- pllp (plasmolipin)
- apc (APC regulator of WNT signaling pathway)
- myh11a (myosin, heavy chain 11a, smooth muscle)
- sfrp5 (secreted frizzled-related protein 5)
- celf1 (cugbp, Elav-like family member 1)
- mib1 (MIB E3 ubiquitin protein ligase 1)
- utp25 (UTP25 small subunit processor component)
- cldn15a (claudin 15a)
- dhrs9 (dehydrogenase/reductase 9)
- prkci (protein kinase C, iota)
- smo (smoothened, frizzled class receptor)
- ddx46 (DEAD-box helicase 46)

Gene set: digestive tract morphogenesis (GO:0048546)
